gga-miR-18b-3p
Gallus gallus, miRDB v6.0

Method: targets predicted by MirTarget, scored from 50 to 100; a score above 80 is most likely real

Predicted targets, score 80 to 90 (22):
TLL2 RAB11FIP4 INPP1 HMP19 TTLL1 RBPJ YY2 SATB1 VGLL3 CDR2L OSGIN2 CHST10 THEMIS POT1 DNAJC11 SLC39A9 GCLM STRAP BDH1A RNF14 DAW1 LOC423110

Predicted targets, score 90 to 100 (9):
CALHM1, RND3, GPHN, ITPR3, ROCK1, FAM210B, HTT, KLHL4, ULK2

Transcript models since retired from RefSeq, score 80 or more (24):
XM_003643274 XM_004938021 XM_004938484 XM_004938485 XM_004938487 XM_004938491 XM_004938492 XM_015279914 XM_015280903 XM_015282841 XM_015282842 XM_015283887 XM_015283889 XM_015286814 XM_015286816 XM_015287541 XM_015289636 XM_015290912 XM_015290913 XM_015290914 XM_015291310 XM_015294032 XM_015296417 XM_416886
